Organism: Canis lupus familiaris
Source: miRDB v6.0
Method: targets predicted by MirTarget, scored from 50 to 100; a score above 80 is most likely real

Predicted targets, score 80 to 90 (74):
ABHD13, ADCY3, ARPP19, ATM, BANF1, BHLHE40, BMI1, BMP2K, CAMSAP2, CDH20, CEMIP2, CHIC1, CNOT7, CNOT9, COPS2, CPA3, CXCL14, DCP1A, EIF2D, ENTPD4, EYA1, FAR2, FEM1B, FGD4, HEATR3,
HIVEP2, HNRNPH1, HP1BP3, HYCC2, ICMT, IRAK2, ITSN2, KCNS3, KITLG, KLF5, KLHL23, LANCL1, LMO3, MAPK8, MCL1, MERTK, MLF1, MXI1, MYOC, NPAS2, NR2C2, NRP1, NUP155, PAN3, PDCL3,
PDK1, PHF1, PIGK, PLPPR1, PLXDC2, POU3F4, PRDX5, RABGGTB, RAD21, RRN3, SBSPON, SEC22C, SLC25A38, SLC41A2, SORBS2, SOWAHA, SREK1, STAT4, TFAP2B, TMEM196, TMEM245, TRIAP1, TWF1, YOD1

Predicted targets, score 90 to 100 (24):
- ARL8B (ADP ribosylation factor like GTPase 8B)
- BLCAP (BLCAP apoptosis inducing factor)
- CAPRIN1 (cell cycle associated protein 1)
- CLDN34 (claudin 34)
- ERMN (ermin)
- EXO1 (exonuclease 1)
- GMCL1 (germ cell-less 1, spermatogenesis associated)
- GOPC (golgi associated PDZ and coiled-coil motif containing)
- GPBP1 (GC-rich promoter binding protein 1)
- GPR37 (G protein-coupled receptor 37)
- LOC111089960 (protocadherin alpha-7)
- LOC119863909 (protocadherin alpha 13)
- LOC119863934 (protocadherin alpha-12-like)
- MBLAC2 (metallo-beta-lactamase domain containing 2)
- MLLT3 (MLLT3 super elongation complex subunit)
- NAP1L5 (nucleosome assembly protein 1 like 5)
- NUFIP2 (nuclear FMR1 interacting protein 2)
- PBX3 (PBX homeobox 3)
- PRKCG (protein kinase C gamma)
- SH2B3 (SH2B adaptor protein 3)
- SHPRH (SNF2 histone linker PHD RING helicase)
- SLC10A6 (solute carrier family 10 member 6)
- SPOPL (speckle type BTB/POZ protein like)
- TMEM108 (transmembrane protein 108)

Transcript models since retired from RefSeq, score 80 or more (174):
XM_014120107, XM_014112276, XM_005634333, XM_005630155, XM_546859, XM_005617015, XM_014120113, XM_014111735, XM_014111338, XM_014110863, XM_845375, XM_014120122, XM_014113192, XM_014107732, XM_005634332, XM_014111737, XM_014108580, XM_014109037, XM_014109036, XM_014111634, XM_005631542, XM_005638040, XM_014106653, XM_014111733, XM_859220,
XM_005627018, XM_844427, XM_014120120, XM_005622271, XM_844832, XM_861457, XM_014110767, XM_014107725, XM_014111729, XM_014117464, XM_005627213, XM_544038, XM_005626005, XM_005622270, XM_014108786, XM_005641552, XM_005626399, XM_005624270, XM_003432005, XM_005634437, XM_014111728, XM_544702, XM_005627212, XM_014107730, XM_014120110,
XM_845605, XM_537065, XM_014108288, XM_005641096, XM_005638044, XM_014120109, XM_005638039, XM_014108790, XM_005627034, XM_014111139, XM_014120115, XM_014120111, XM_005630153, XM_005637465, XM_014106654, XM_014120124, XM_005618190, XM_005637097, XM_005618809, XM_003433555, XM_014120112, XM_005641161, XM_005619549, XM_014111734, XM_014110883,
XM_014111138, XM_005615489, XM_014108899, XM_014107738, XM_005637882, XM_014113193, XM_014106503, XM_005637103, XM_014112565, XM_014111635, XM_846955, XM_005634440, XM_003640232, XM_014120114, XM_014120495, XM_857278, XM_005617865, XM_014106504, XM_005627019, XM_014118897, XM_014109299, XM_014111731, XM_014106499, XM_014120123, XM_005624269,
XM_014112563, XM_014111732, XM_005634442, XM_536601, XM_014120543, XM_536302, XM_014120125, XM_014107734, XM_005628864, XM_014112567, XM_014115049, XM_005633849, XM_014111140, XM_014111738, XM_014106648, XM_014111041, XM_005628165, XM_014109038, XM_014110770, XM_014109920, XM_014110769, XM_014111039, XM_014110766, XM_014110868, XM_014108337,
XM_014118027, XM_014112564, XM_014114117, XM_014111136, XM_005641023, XM_005627035, XM_014107724, XM_014120106, XM_541432, XM_014107731, XM_014109123, XM_005636994, XM_014108823, XM_014120757, XM_014109124, XM_014120105, XM_003435479, XM_014107721, XM_014112349, XM_014120117, XM_014109288, XM_537589, XM_014118028, XM_005618591, XM_014120126,
XM_014110768, XM_538102, XM_014109300, XM_005641551, XM_544246, XM_014111736, XM_014120116, XM_014108794, XM_005634439, XM_014120108, XM_014120121, XM_014110875, XM_005627039, XM_005633848, XM_014120131, XM_014106656, XM_005634334, XM_005627037, XM_005641191, XM_005617014, XM_014111948, XM_014121602, XM_014109304, XM_014111730

microRNA: cfa-miR-320
